Phenotype: Decreased CSF glutamine concentration
Species: Homo sapiens
Database: Human Phenotype Ontology gene annotations
Description: Abnormally decreased levels of glutamine in cerebrospinal fluid.
Identifier: HP:0500198
Synonyms: Low glutamine levels in cerebrospinal fluid
Parent terms: is a Abnormal CSF glutamine concentration

Genes with this phenotype in their diseases (1):
- GLUL (glutamate-ammonia ligase): congenital brain dysgenesis due to glutamine synthetase deficiency (OMIM:610015, 3/3); developmental and epileptic encephalopathy 116 (OMIM:620806, 2/7)
